GO0035176 social behavior
Mus musculus, miEAA, miRWalk GO mature

microRNAs (30):
mmu-let-7b-5p, mmu-miR-122-5p, mmu-miR-124-3p, mmu-mir-132, mmu-miR-132-3p, mmu-miR-136-5p, mmu-miR-149-5p, mmu-miR-15a-5p, mmu-miR-16-5p, mmu-miR-17-5p, mmu-miR-182-5p, mmu-miR-18a-5p, mmu-miR-19b-3p, mmu-miR-205-5p, mmu-miR-20a-5p, mmu-miR-214-3p, mmu-miR-216a-5p, mmu-miR-217-5p, mmu-miR-21a-5p, mmu-miR-223-3p, mmu-miR-24-3p, mmu-miR-297a-5p, mmu-miR-30e-5p, mmu-miR-324-3p, mmu-miR-34b-5p,
mmu-miR-362-5p, mmu-miR-486a-5p, mmu-miR-758-3p, mmu-miR-7b-5p, mmu-miR-9-5p
